GRHL3 (grainyhead like transcription factor 3)
Homo sapiens, ChEA3 tissue library, fibroblast

Content: genes co-expressed with the factor in samples of this tissue

Co-expressed genes (300):
CD177, CDHR1, RPTN, CXCR1, CRNN, RP11-807H22.6, ALOX12B, FA2H, FXYD4, CDSN, IGLV1-36, KLRG2, KLK14, GREP1, FGD3, OLFML3, SCNN1B, RP11-323I15.2, AC007325.2, GJB4, HOXD1, TNFSF9, C6orf15, TSPAN15, SLURP1,
PLAAT2, NPSR1, GDF3, FETUB, SPRR1A, LY6G6C, RAET1L, WDFY4, PSORS1C2, CD83, KANK4, OTOP3, RP4-673D20.4, LGALS12, INPP5D, ST6GAL1, SIRPB3P, TGM1, TUBB4A, ARTN, HSPA12B, AC007326.1, UCP1, AC011513.3, AC006262.11,
RP11-541H12.1, OR51H2P, SPINK8, FCN2, HSD3BP4, VWA1, VENTXP2, PRR15, RBMX2P5, EPPK1, VGLL1, RP11-807H22.5, CCR8, WFDC13, RP1-20N18.10, AL513122.2, SPRR3, MUC4, IGLV5-37, LPCAT4, GAPDHP15, SUSD2, NEU2, RP1-20N18.4, MAL,
CYP3A7, RP11-599B13.9, GJB5, RAB15, FAM25A, KRT24, UNC5CL, MYO5B, PLAAT5, TBC1D3, SOX2, TPPP, PRODH, LYPD2, PGLYRP3, SMIM10L2A, ISM2, CNFN, XXBAC-B562F10.11, SPNS2, RP11-597M17.2, FAM25BP, ZBTB7C, OVOL1, TNFRSF10C,
KDM4E, RP11-597A11.3, RP11-536C10.1, LIM2, TRIM17, IGF2, GGT8P, PRRT4, FERMT1, DOK4, KLK13, HAND1, MYZAP, TCHHL1, PIK3AP1, ATP13A2, SPINK7, CACNA2D2, HS3ST6, RP4-717I23.2, IL19, TLCD1, GJB3, PGBD4P3, IL36RN,
PCDHA3, TAS2R42, GPR15LG, AC006987.5, KRT39, KRT16P1, LRP4, ZNF511-PRAP1, KRT8, DUX4L32, IGFL2, C2CD4C, RP4-604G5.3, AC090958.5, GAPDHP39, RP11-1134I14.6, STRA6, SRMS, RP11-356I18.1, SYT6, BMX, OR2B2, AC027612.4, GPX1, ALDH3A1,
ADAMTS7P3, RP11-340M11.1, GSTP1, BTG2, SPP1, PADI6, MSTO1, PADI1, AC016577.1, TMC6, IBSP, FLNB, TRBV27, TMEM178A, ALOX5, TP53I3, IGLV8OR8-1, FLG, TM7SF2, FDXR, ATP12A, PLAAT3, MS4A15, TMEM215, ZDHHC11B,
PRB2, PTPRU, JUP, BAK1, REEP6, TRAF4, LIMK2, NECTIN4, PKP1, COL17A1, TAFA3, AQP3, MT1XP1, MYO1G, MCHR1, NYNRIN, NECTIN1, TSPAN18, OBP2A, RP11-295P22.2, MEP1B, LYPLA2, RP1-172N19.1, IFI27, RPE65,
CES2, VAV2, FAM236A, NECTIN2, EPS8L2, ALOXE3, GAMT, ZBED2, CRYBB1, WNT9A, PYGB, NEURL1, PROB1, SULF2, ETV4, CRYM, MYC, ETNK2, IGSF8, CTD-2140B24.4, DOCK6, LAMA5, LA16C-60H5.7, KRT18, C1orf116,
HIC2, ITM2C, CKB, KRT13, ABCB8, DNMT3L, FRAT2, RP3-336K20__B.2, FGFR3, WNK2, PROCR, RP4-663N10.2, RP11-544M22.13, MERTK, RTN4R, MYH16, RNF208, VXN, EEFSEC, EFNB1, TSKU, GLS2, PRMT2IP, ABCB6, CD48,
RP11-757F18.3, C7orf57, CD70, CRACD, SOX15, GYPC, CHAT, CDC42BPG, MT1JP, ARL5AP4, TKT, RNF225, FOXP4, XXBAC-BPG181B23.6, OXLD1, SLC4A11, B3GNT7, NGEF, RPLP1P11, B4GALNT3, RP11-326A13.3, AZGP1P2, GALR2, RNASE1, DRD3,
TSPAN1, SH3BP1, PKP3, MGAT3, SEMA3G, CRYBG2, KCNK1, VAMP8, LPCAT3, SLC6A3, IL38, CEL, ANK1, SYNGR2, MAPK7, GPBAR1, TLL2, PI3, SUSD3, DIPK1B, SMIM2, RP5-1022E24.6, VIPR1, NCF2, RBM38
